# hyp7

Organism: Caenorhabditis elegans
Source: WormBase anatomy annotations

Postembryonic large hypodermal syncytium

Genes expressed here (1):
- elt-1 (GATA-type domain-containing protein;Transcription factor elt-1): WBPaper00053295

Identifier: WBbt:0004586
Parent terms: is a hyp7 precursor cell
